ASPHYXIATING THORACIC DYSTROPHY
Homo sapiens, Enrichr library Jensen DISEASES Curated 2025

Set type: genes associated with a disease
Resource: http://diseases.jensenlab.org/

Genes (9):
CEP120, CSPP1, DYNC2H1, IFT140, IFT172, IFT80, TTC21B, WDR19, WDR35
